PD179472
Homo sapiens, Probes & Drugs

Targets (4):
- OPRD1 (opioid receptor delta 1): cellular pActivity 4.82
- OPRK1 (opioid receptor kappa 1): cellular pActivity 5.58
- OPRL1 (opioid related nociceptin receptor 1): cellular pActivity 7.29
- OPRM1 (opioid receptor mu 1): cellular pActivity 5.98
